Organism: Bos taurus
Source: Gene Ontology annotations
Aspect: biological process
Evidence codes: ISS sequence or structural similarity

Genes annotated directly (1):
- VEGFA (vascular endothelial growth factor A): involved in, ISS

Further genes annotated to more specific terms (1):
RELN

GO term: motor neuron migration
The orderly movement of a motor neuron from one site to another. A motor neuron is an efferent neuron that passes from the central nervous system or a ganglion toward or to a muscle and conducts an impulse that causes movement.
Identifier: GO:0097475
Parent terms: is a neuron migration
Child terms with annotated genes: spinal cord motor neuron migration (1)
